αβT cell, Skin
Mus musculus, CellMarker 2.0

Papers: Cutaneous Immune Cell-Microbiota Interactions Are Controlled by Epidermal JunB/AP-1. Cell reports 2019 (PMID 31644908)
Tissue: Skin
Condition: normal

Marker genes (1):
- Ptprc (protein tyrosine phosphatase receptor type C): experiment (PMID 31644908)
